# Pax8 (paired box 8)

Organism: Mus musculus
Source: TFLink, small-scale evidence

Targets (8):
- Wbp2 (WW domain binding protein 2): inferred by curator [TRED]; PMID 17202159
- Ncam1 (neural cell adhesion molecule 1): inferred by curator [TRED, TRRUST]; PMID 17202159, 8071351, 29087512
- Wt1 (WT1 transcription factor): inferred by curator [TRRUST]; PMID 9336463, 29087512, 8861958
- Ret (ret proto-oncogene): inferred by curator [TRRUST]; PMID 29087512, 17047028
- Nkx2-1 (NK2 homeobox 1): inferred by curator [TRED]; PMID 17202159
- Trp53 (transformation related protein 53): inferred by curator [TRRUST]; PMID 8521821, 29087512
- En2 (engrailed 2): inferred by curator [TRRUST]; PMID 8625814, 29087512, 10640701
- Slc5a5 (solute carrier family 5 (sodium iodide symporter), member 5): inferred by curator [TRED]; PMID 17202159
